guanidinobutyrase activity
Xenopus tropicalis, Gene Ontology annotations

Catalysis of the reaction: 4-guanidinobutanoate + H2O = 4-aminobutanoate + urea.

Identifier: GO:0047971
Parent terms: is a hydrolase activity, acting on carbon-nitrogen (but not peptide) bonds, in linear amidines
Aspect: molecular function
Evidence codes: IEA electronic annotation

Genes annotated directly (2):
- agmat.2 (agmatinase (putative) gene 2): enables, IEA
- agmat (agmatinase (putative)): enables, IEA
